Organism: Homo sapiens
Source: miEAA, miRBase Seed family mature

microRNAs (1):
hsa-miR-1251-3p

microRNA set: GCUUUGC
